Disease: nonsyndromic congenital nail disorder
Species: Homo sapiens
Database: Rat Genome Database disease ontology annotations
Description: A nail disease that is characterized by underdevelopment of nails.
Identifier: DOID:0080683
Parent terms: is a physical disorder; is a Malformed Nails
Child terms with annotated genes: nonsyndromic congenital nail disorder 1 (1); nonsyndromic congenital nail disorder 3 (1); nonsyndromic congenital nail disorder 4 (4); nonsyndromic congenital nail disorder 8 (1); nonsyndromic congenital nail disorder 9 (13)
Evidence codes: IAGP association of genotype and phenotype

Genes annotated directly (1):
- SLC25A16 (solute carrier family 25 member 16): IAGP from ClinVar

Further genes annotated to more specific terms (19):
ARID1B, COL7A1, CTSK, EP300, FZD6, GATAD2B, GJB6, GNAS, KRT17, KRT6A, MAP3K7, NTRK1, PLCD1, PSAT1, RSPO4, SOX9, SREBF2, TINF2, TP63
